abnormal endometrial gland number
Mus musculus (genes given as human orthologs), Harmonizome dataset MPO Gene-Phenotype Associations

abnormal number of the simple or branched tubular glands located in the mucous membrane of the uterus (Mammalian Phenotype Ontology, MP_0009095)

Link: http://www.informatics.jax.org/searches/Phat.cgi?id=MP:0009095
Set type: phenotype
Association: gene-phenotype associations from phenotyping studies of knockout mice
Measurement: association by various assays depending on phenotype

Genes (10):
FZD1, WNT7A, CENPB, CAV1, NPC1, IGF2R, ESR1, LHCGR, BMPR1B, HOXA11
